microRNA set: membrane organization (GO:0061024)
Species: Homo sapiens
Database: miEAA, GO Annotations indirect mature

microRNAs (699):
hsa-miR-1910-3p, hsa-miR-3913-5p, hsa-miR-548au-3p, hsa-miR-4720-3p, hsa-miR-5697, hsa-miR-802, hsa-miR-6516-3p, hsa-miR-6791-3p, hsa-let-7d-5p, hsa-miR-4779, hsa-miR-6842-5p, hsa-miR-154-5p, hsa-miR-708-5p, hsa-miR-197-5p, hsa-miR-3132, hsa-miR-6801-3p, hsa-miR-6778-3p, hsa-miR-196a-5p, hsa-miR-6888-5p, hsa-miR-8065, hsa-miR-6799-5p, hsa-miR-4762-3p, hsa-miR-1276, hsa-miR-4315, hsa-miR-6833-3p,
hsa-miR-3529-5p, hsa-miR-6739-5p, hsa-miR-425-5p, hsa-miR-513c-3p, hsa-miR-4735-3p, hsa-miR-329-3p, hsa-miR-889-5p, hsa-miR-3689a-3p, hsa-miR-8079, hsa-miR-6893-5p, hsa-miR-4458, hsa-miR-5699-3p, hsa-let-7b-5p, hsa-miR-2861, hsa-miR-1251-3p, hsa-miR-6821-3p, hsa-miR-3714, hsa-miR-7843-5p, hsa-miR-548h-3p, hsa-miR-6129, hsa-miR-3074-5p, hsa-miR-6859-5p, hsa-miR-4448, hsa-miR-939-3p, hsa-miR-93-3p,
hsa-miR-4708-5p, hsa-miR-6843-3p, hsa-miR-202-3p, hsa-miR-567, hsa-miR-125a-3p, hsa-miR-6868-5p, hsa-miR-331-3p, hsa-miR-548k, hsa-miR-8485, hsa-miR-3187-5p, hsa-miR-7-5p, hsa-miR-6847-5p, hsa-miR-874-5p, hsa-miR-5189-5p, hsa-let-7c-5p, hsa-miR-4436b-3p, hsa-miR-4705, hsa-miR-6727-5p, hsa-miR-891a-3p, hsa-miR-493-3p, hsa-miR-4286, hsa-miR-607, hsa-miR-452-3p, hsa-miR-130a-3p, hsa-miR-6884-5p,
hsa-miR-4802-3p, hsa-miR-3664-5p, hsa-miR-582-5p, hsa-miR-548z, hsa-miR-6513-3p, hsa-miR-6509-3p, hsa-miR-648, hsa-miR-656-3p, hsa-miR-4649-3p, hsa-miR-1273h-5p, hsa-miR-423-5p, hsa-miR-7162-3p, hsa-miR-6838-5p, hsa-miR-5693, hsa-miR-203a-3p, hsa-miR-8054, hsa-miR-371a-3p, hsa-miR-6875-3p, hsa-miR-520h, hsa-miR-219b-3p, hsa-miR-127-5p, hsa-miR-4483, hsa-miR-561-3p, hsa-miR-6751-3p, hsa-miR-4306,
hsa-miR-484, hsa-miR-373-3p, hsa-miR-887-5p, hsa-miR-365b-3p, hsa-miR-616-5p, hsa-miR-6731-5p, hsa-miR-29b-3p, hsa-miR-3689b-3p, hsa-miR-8062, hsa-miR-548bb-3p, hsa-miR-34a-5p, hsa-miR-520g-3p, hsa-miR-4520-3p, hsa-miR-1976, hsa-miR-3612, hsa-miR-34a-3p, hsa-let-7g-5p, hsa-miR-6760-5p, hsa-miR-7844-5p, hsa-miR-221-3p, hsa-miR-4500, hsa-miR-518a-5p, hsa-miR-2682-5p, hsa-miR-3606-5p, hsa-miR-3160-5p,
hsa-miR-641, hsa-miR-2355-5p, hsa-miR-27b-5p, hsa-miR-105-5p, hsa-miR-6808-5p, hsa-miR-151a-5p, hsa-miR-1228-3p, hsa-miR-410-3p, hsa-miR-4436a, hsa-miR-3663-5p, hsa-miR-548ad-3p, hsa-miR-3202, hsa-miR-4436b-5p, hsa-miR-6508-3p, hsa-miR-106a-3p, hsa-miR-497-3p, hsa-miR-6879-5p, hsa-miR-6770-5p, hsa-miR-6722-5p, hsa-miR-7156-5p, hsa-miR-143-5p, hsa-miR-4796-3p, hsa-miR-6732-3p, hsa-miR-208a-5p, hsa-miR-34b-3p,
hsa-miR-5590-3p, hsa-miR-548aa, hsa-miR-5586-3p, hsa-miR-6787-5p, hsa-miR-519c-3p, hsa-miR-6516-5p, hsa-miR-335-5p, hsa-miR-587, hsa-miR-4533, hsa-miR-6818-3p, hsa-miR-222-3p, hsa-miR-6797-5p, hsa-miR-222-5p, hsa-miR-4671-3p, hsa-miR-3150b-3p, hsa-miR-25-3p, hsa-let-7b-3p, hsa-miR-3122, hsa-miR-6785-5p, hsa-miR-3689c, hsa-miR-3934-5p, hsa-miR-3665, hsa-miR-548ah-5p, hsa-miR-301b-3p, hsa-miR-888-5p,
hsa-miR-8072, hsa-miR-4753-3p, hsa-miR-6776-3p, hsa-miR-4272, hsa-miR-382-5p, hsa-miR-646, hsa-miR-4476, hsa-miR-3160-3p, hsa-miR-15b-5p, hsa-miR-8087, hsa-miR-365b-5p, hsa-miR-6779-5p, hsa-miR-379-5p, hsa-miR-5698, hsa-miR-6499-3p, hsa-miR-8052, hsa-miR-130b-5p, hsa-miR-6088, hsa-miR-6793-3p, hsa-miR-155-5p, hsa-miR-744-5p, hsa-miR-148a-5p, hsa-miR-3180-5p, hsa-miR-6500-3p, hsa-miR-3065-5p,
hsa-miR-6880-5p, hsa-miR-4462, hsa-miR-95-3p, hsa-miR-2053, hsa-miR-605-3p, hsa-miR-18b-5p, hsa-miR-4421, hsa-miR-4775, hsa-miR-6814-5p, hsa-miR-3168, hsa-miR-182-5p, hsa-miR-122-5p, hsa-miR-4308, hsa-miR-520f-3p, hsa-miR-6860, hsa-miR-6823-3p, hsa-miR-1200, hsa-miR-6509-5p, hsa-miR-4282, hsa-miR-125a-5p, hsa-miR-765, hsa-miR-580-3p, hsa-miR-1285-3p, hsa-miR-371b-5p, hsa-miR-6734-3p,
hsa-miR-3942-3p, hsa-miR-6806-3p, hsa-miR-3652, hsa-miR-92a-3p, hsa-miR-519d-3p, hsa-miR-3609, hsa-miR-449a, hsa-miR-4465, hsa-miR-3927-5p, hsa-miR-2117, hsa-miR-4510, hsa-miR-7848-3p, hsa-miR-20b-5p, hsa-miR-4708-3p, hsa-miR-520a-3p, hsa-miR-23a-5p, hsa-miR-4659a-3p, hsa-miR-3926, hsa-miR-1207-5p, hsa-miR-1278, hsa-miR-302c-3p, hsa-miR-1913, hsa-miR-3916, hsa-miR-4455, hsa-miR-24-3p,
hsa-miR-7851-3p, hsa-miR-378a-5p, hsa-miR-4684-5p, hsa-miR-4279, hsa-miR-23b-5p, hsa-miR-302b-3p, hsa-miR-335-3p, hsa-miR-29c-3p, hsa-miR-144-3p, hsa-miR-185-5p, hsa-miR-520b-3p, hsa-miR-4635, hsa-miR-302f, hsa-miR-4768-3p, hsa-miR-4257, hsa-miR-323a-5p, hsa-miR-6831-3p, hsa-miR-548ah-3p, hsa-miR-6813-3p, hsa-miR-4497, hsa-miR-520d-3p, hsa-miR-6131, hsa-miR-124-5p, hsa-miR-21-5p, hsa-miR-19a-3p,
hsa-miR-208b-5p, hsa-miR-6868-3p, hsa-miR-4763-3p, hsa-miR-4698, hsa-miR-1908-5p, hsa-let-7e-5p, hsa-miR-519b-3p, hsa-miR-3920, hsa-miR-2114-3p, hsa-miR-548ae-3p, hsa-miR-7110-5p, hsa-miR-4804-3p, hsa-miR-3646, hsa-miR-548aj-3p, hsa-miR-4284, hsa-miR-145-3p, hsa-miR-6809-3p, hsa-miR-9500, hsa-miR-627-3p, hsa-miR-149-3p, hsa-miR-3606-3p, hsa-miR-124-3p, hsa-miR-503-5p, hsa-miR-3692-3p, hsa-miR-101-5p,
hsa-miR-6735-5p, hsa-miR-374b-5p, hsa-miR-593-3p, hsa-miR-4773, hsa-miR-142-5p, hsa-miR-670-3p, hsa-miR-5584-5p, hsa-miR-5694, hsa-miR-6079, hsa-miR-513b-5p, hsa-miR-195-3p, hsa-miR-515-3p, hsa-miR-6811-3p, hsa-miR-448, hsa-miR-3614-5p, hsa-miR-4451, hsa-miR-525-5p, hsa-miR-4325, hsa-miR-6780a-5p, hsa-miR-138-2-3p, hsa-miR-7974, hsa-miR-3650, hsa-miR-8055, hsa-miR-4787-5p, hsa-miR-302a-3p,
hsa-miR-338-5p, hsa-miR-3976, hsa-miR-16-2-3p, hsa-miR-6809-5p, hsa-miR-548ap-3p, hsa-miR-7161-5p, hsa-miR-4778-3p, hsa-miR-6127, hsa-miR-4266, hsa-miR-6879-3p, hsa-miR-15a-5p, hsa-miR-519a-3p, hsa-miR-4486, hsa-miR-372-5p, hsa-miR-106a-5p, hsa-miR-6878-3p, hsa-miR-372-3p, hsa-miR-548x-3p, hsa-miR-3613-3p, hsa-miR-510-3p, hsa-miR-98-5p, hsa-miR-5584-3p, hsa-miR-504-3p, hsa-miR-6851-5p, hsa-miR-21-3p,
hsa-miR-18a-5p, hsa-miR-302d-5p, hsa-miR-4473, hsa-miR-340-3p, hsa-miR-449c-5p, hsa-miR-6885-3p, hsa-miR-539-5p, hsa-miR-186-3p, hsa-miR-22-3p, hsa-miR-375-3p, hsa-miR-33a-3p, hsa-miR-103a-2-5p, hsa-miR-371b-3p, hsa-miR-4761-3p, hsa-miR-544a, hsa-miR-205-5p, hsa-miR-3978, hsa-miR-610, hsa-miR-6828-5p, hsa-miR-29a-3p, hsa-miR-3126-5p, hsa-miR-18a-3p, hsa-miR-4726-5p, hsa-miR-500b-3p, hsa-miR-3135b,
hsa-miR-6807-5p, hsa-let-7f-1-3p, hsa-miR-6789-3p, hsa-miR-622, hsa-miR-767-5p, hsa-miR-3141, hsa-miR-6758-5p, hsa-miR-8063, hsa-miR-6895-3p, hsa-miR-3153, hsa-miR-4736, hsa-miR-300, hsa-miR-6839-3p, hsa-miR-150-5p, hsa-miR-942-3p, hsa-miR-378g, hsa-miR-3130-3p, hsa-miR-6768-3p, hsa-miR-19b-3p, hsa-miR-3663-3p, hsa-miR-485-5p, hsa-miR-148b-5p, hsa-miR-4668-5p, hsa-miR-1305, hsa-miR-1197,
hsa-miR-520c-3p, hsa-miR-1343-3p, hsa-miR-26a-5p, hsa-miR-4634, hsa-miR-373-5p, hsa-miR-7977, hsa-miR-455-3p, hsa-miR-921, hsa-miR-3187-3p, hsa-miR-875-3p, hsa-miR-4466, hsa-miR-542-5p, hsa-miR-6747-3p, hsa-miR-498-5p, hsa-miR-4781-3p, hsa-miR-5705, hsa-miR-129-5p, hsa-miR-30c-2-3p, hsa-miR-3671, hsa-miR-6749-3p, hsa-miR-4522, hsa-miR-7-1-3p, hsa-miR-6827-5p, hsa-miR-3529-3p, hsa-miR-4430,
hsa-miR-302e, hsa-miR-4650-3p, hsa-miR-34b-5p, hsa-miR-3688-5p, hsa-miR-3689d, hsa-miR-6882-5p, hsa-miR-324-3p, hsa-miR-6871-3p, hsa-miR-383-3p, hsa-miR-20a-5p, hsa-let-7i-5p, hsa-miR-496, hsa-miR-30c-1-3p, hsa-miR-615-3p, hsa-miR-877-5p, hsa-miR-6514-3p, hsa-miR-4768-5p, hsa-miR-214-5p, hsa-miR-363-3p, hsa-miR-31-5p, hsa-miR-212-5p, hsa-miR-6783-3p, hsa-miR-143-3p, hsa-miR-6510-3p, hsa-miR-6733-5p,
hsa-miR-4722-5p, hsa-miR-520a-5p, hsa-miR-1249-5p, hsa-miR-320a-3p, hsa-miR-548j-3p, hsa-miR-1277-5p, hsa-let-7a-5p, hsa-miR-6826-3p, hsa-miR-3156-5p, hsa-miR-4637, hsa-miR-556-5p, hsa-miR-302c-5p, hsa-miR-6883-5p, hsa-miR-625-3p, hsa-miR-191-5p, hsa-miR-4753-5p, hsa-miR-4784, hsa-miR-6874-3p, hsa-miR-7853-5p, hsa-miR-4651, hsa-miR-552-5p, hsa-miR-6888-3p, hsa-miR-98-3p, hsa-miR-6511a-5p, hsa-miR-4314,
hsa-miR-1224-3p, hsa-miR-4632-5p, hsa-miR-8070, hsa-miR-764, hsa-miR-583, hsa-miR-6852-5p, hsa-miR-328-3p, hsa-miR-497-5p, hsa-miR-3928-5p, hsa-miR-4255, hsa-miR-92b-3p, hsa-miR-4524a-3p, hsa-miR-4695-5p, hsa-miR-675-5p, hsa-miR-369-3p, hsa-miR-3664-3p, hsa-miR-6077, hsa-miR-454-3p, hsa-miR-6876-5p, hsa-miR-95-5p, hsa-miR-1293, hsa-miR-33a-5p, hsa-miR-3120-5p, hsa-miR-6130, hsa-miR-1284,
hsa-miR-199b-3p, hsa-miR-548am-3p, hsa-miR-6731-3p, hsa-miR-3666, hsa-miR-6086, hsa-miR-205-3p, hsa-miR-548l, hsa-miR-612, hsa-miR-450a-1-3p, hsa-miR-186-5p, hsa-miR-1914-5p, hsa-miR-665, hsa-miR-6125, hsa-miR-32-3p, hsa-miR-378a-3p, hsa-miR-5000-3p, hsa-miR-1281, hsa-miR-342-3p, hsa-miR-26a-2-3p, hsa-miR-122b-3p, hsa-miR-33b-3p, hsa-miR-548n, hsa-miR-633, hsa-miR-340-5p, hsa-miR-548aq-3p,
hsa-miR-4520-2-3p, hsa-miR-545-5p, hsa-miR-32-5p, hsa-miR-3617-5p, hsa-miR-6074, hsa-miR-1245a, hsa-miR-4425, hsa-miR-6134, hsa-miR-377-3p, hsa-miR-4310, hsa-miR-650, hsa-miR-296-5p, hsa-miR-6831-5p, hsa-miR-4640-5p, hsa-miR-302d-3p, hsa-miR-5688, hsa-miR-520e-3p, hsa-miR-130b-3p, hsa-miR-4524a-5p, hsa-miR-195-5p, hsa-miR-4671-5p, hsa-miR-608, hsa-miR-3617-3p, hsa-miR-16-5p, hsa-miR-302b-5p,
hsa-miR-663a, hsa-miR-3192-3p, hsa-miR-6771-3p, hsa-miR-590-3p, hsa-miR-199a-3p, hsa-miR-4722-3p, hsa-miR-5100, hsa-miR-26a-1-3p, hsa-miR-548t-3p, hsa-miR-4311, hsa-miR-449b-5p, hsa-miR-585-5p, hsa-miR-6790-3p, hsa-miR-3143, hsa-miR-424-5p, hsa-miR-629-5p, hsa-miR-26b-5p, hsa-miR-513a-3p, hsa-miR-4793-3p, hsa-miR-4803, hsa-miR-6752-5p, hsa-miR-6742-3p, hsa-miR-495-3p, hsa-miR-7150, hsa-miR-4487,
hsa-miR-526b-5p, hsa-miR-7703, hsa-miR-4757-5p, hsa-miR-4666a-3p, hsa-miR-3929, hsa-miR-6848-3p, hsa-miR-93-5p, hsa-miR-5692b, hsa-miR-3125, hsa-miR-5682, hsa-miR-548s, hsa-miR-381-3p, hsa-miR-7515, hsa-miR-3960, hsa-miR-526b-3p, hsa-miR-3927-3p, hsa-miR-216b-3p, hsa-miR-619-3p, hsa-miR-367-3p, hsa-miR-4454, hsa-miR-4644, hsa-miR-125b-2-3p, hsa-miR-6878-5p, hsa-miR-7160-5p, hsa-miR-4746-3p,
hsa-miR-6856-5p, hsa-miR-371a-5p, hsa-miR-6788-5p, hsa-miR-4467, hsa-miR-940, hsa-miR-4536-5p, hsa-miR-3065-3p, hsa-miR-548ac, hsa-miR-3662, hsa-miR-3199, hsa-miR-17-5p, hsa-miR-5692c, hsa-miR-149-5p, hsa-miR-7106-5p, hsa-miR-877-3p, hsa-miR-6810-3p, hsa-miR-570-3p, hsa-miR-3192-5p, hsa-miR-660-3p, hsa-miR-892c-5p, hsa-miR-5089-3p, hsa-miR-3121-3p, hsa-miR-10a-5p, hsa-miR-3133, hsa-miR-4728-5p,
hsa-miR-6840-3p, hsa-miR-4478, hsa-miR-374a-5p, hsa-miR-4524b-3p, hsa-miR-29a-5p, hsa-miR-4659b-3p, hsa-miR-450b-5p, hsa-miR-548av-5p, hsa-miR-34c-5p, hsa-miR-2467-3p, hsa-miR-6133, hsa-miR-7-2-3p, hsa-miR-548u, hsa-miR-4770, hsa-miR-221-5p, hsa-miR-4795-3p, hsa-miR-3064-3p, hsa-miR-30b-3p, hsa-miR-362-3p, hsa-miR-7847-3p, hsa-miR-103a-3p, hsa-miR-580-5p, hsa-miR-652-3p, hsa-miR-1301-3p, hsa-miR-1297,
hsa-miR-6873-5p, hsa-miR-766-5p, hsa-miR-193b-3p, hsa-miR-365a-5p, hsa-miR-6513-5p, hsa-miR-4252, hsa-miR-7157-5p, hsa-miR-3679-3p, hsa-miR-4307, hsa-miR-7152-5p, hsa-miR-4524b-5p, hsa-miR-4261, hsa-miR-5003-3p, hsa-miR-218-1-3p, hsa-miR-301a-3p, hsa-miR-377-5p, hsa-miR-711, hsa-miR-519e-3p, hsa-miR-6829-3p, hsa-miR-4295, hsa-miR-6759-3p, hsa-miR-142-3p, hsa-let-7a-3p, hsa-miR-8085, hsa-miR-1272,
hsa-miR-6875-5p, hsa-miR-6871-5p, hsa-miR-101-3p, hsa-miR-6744-3p, hsa-miR-1827, hsa-miR-661, hsa-miR-6727-3p, hsa-miR-548d-3p, hsa-miR-3611, hsa-miR-8073, hsa-miR-3667-3p, hsa-miR-3977, hsa-miR-558, hsa-miR-1199-5p, hsa-miR-106b-5p, hsa-miR-505-5p, hsa-miR-5196-3p, hsa-let-7f-5p, hsa-miR-6815-3p, hsa-miR-500a-5p, hsa-miR-6827-3p, hsa-miR-6755-5p, hsa-miR-4273, hsa-miR-365a-3p
